# rRNA (cytosine-C5-)-methyltransferase activity

Organism: Pseudomonas aeruginosa PAO1
Source: Gene Ontology annotations
Aspect: molecular function
Evidence codes: IBA biological aspect of ancestor

Catalysis of the transfer of a methyl group from S-adenosyl-L-methionine to cytosine to form 5-methylcytosine in small subunit ribosomal RNA.

Genes annotated directly (2):
- PA0017 (Ribosomal RNA small subunit methyltransferase B): enables, IBA
- PA0354 (hypothetical protein): enables, IBA

Identifier: GO:0009383
Parent terms: is a C-methyltransferase activity; is a rRNA (cytosine) methyltransferase activity
